Organism: Rattus norvegicus
Source: miEAA, miRWalk GO mature

microRNAs (3):
- rno-miR-199a-5p
- rno-miR-23a-3p
- rno-miR-27a-3p

microRNA set: GO0016567 protein ubiquitination
